Organism: Schizosaccharomyces pombe
Source: PomBase single-locus phenotype annotations

Genes whose perturbation gives this phenotype (1):
- saf5 (protein saf5): saf5delta (deletion, gel electrophoresis) PMID:24298023

Phenotype: decreased splicing of mRNA introns with low A/U content and polypyrimidine tracts distal to branch site
A cellular process phenotype observed in the vegetative growth phase of the life cycle in which the occurrence of mRNA splicing via the spliceosome is decreased, where introns have low A/U content and polypyrimidine tracts located approximately 17-19 nt distal to the branch site.
Identifier: FYPO:0003030
Synonyms: decreased mRNA splicing, via spliceosome, introns with low A/U content and polypyrimidine tracts distal to branch site; decreased nuclear mRNA splicing, via spliceosome, introns with low A/U content and polypyrimidine tracts distal to branch site; decreased splicing of mRNA introns with low A/U content and polypyrimidine tracts distal to branch site during vegetative growth; reduced splicing of mRNA introns with low A/U content and polypyrimidine tracts distal to branch site
Parent terms: is a decreased splicing of mRNA introns with low A/U content
